Phenotype: Chronic myelogenous leukemia
Species: Homo sapiens
Database: Human Phenotype Ontology gene annotations
Description: A myeloproliferative disorder characterized by increased proliferation of the granulocytic cell line without the loss of their capacity to differentiate.
Identifier: HP:0005506
Synonyms: Chronic myelocytic leukaemia; Chronic myelocytic leukemia; Chronic myelogenous leukaemia; Chronic myeloid leukaemia; Chronic myeloid leukemia
Parent terms: is a Chronic leukemia

Genes with this phenotype in their diseases (5):
- JAK2 (Janus kinase 2): Familial thrombocytosis (ORPHA:71493, occasional)
- ABL1 (ABL proto-oncogene 1, non-receptor tyrosine kinase): chronic myeloid leukemia (OMIM:608232)
- THPO (thrombopoietin): Familial thrombocytosis (ORPHA:71493, occasional)
- BCR (BCR activator of RhoGEF and GTPase): chronic myeloid leukemia (OMIM:608232)
- MPL (MPL proto-oncogene, thrombopoietin receptor): Familial thrombocytosis (ORPHA:71493, occasional)
